Regulator: RFWD2 (COP1 E3 ubiquitin ligase)
Species: Homo sapiens
Database: RegNetwork

Targets (3):
- COP1 (COP1 E3 ubiquitin ligase)
- MMP1 (matrix metallopeptidase 1)
- PLAU (plasminogen activator, urokinase)
